microvillus assembly
Sus scrofa, Gene Ontology annotations

Formation of a microvillus, a thin cylindrical membrane-covered projection on the surface of a cell.

Identifier: GO:0030033
Parent terms: is a microvillus organization; is a plasma membrane bounded cell projection assembly
Aspect: biological process
Evidence codes: IEA electronic annotation

Genes annotated directly (1):
- EZR (ezrin): involved in, IEA
